long-chain fatty acid binding
Homo sapiens, Harmonizome dataset GO Molecular Function Annotations 2023

Interacting selectively and non-covalently with a long-chain fatty acid. A long-chain fatty acid is a fatty acid with a chain length between C13 and C22. (Gene Ontology, GO_0036041)

Link: http://amigo.geneontology.org/amigo/term/GO:0036041
Set type: molecular function
Association: gene-molecular function associations from curated gene annotations
Measurement: association by literature curation

Genes (9):
- PPARD (peroxisome proliferator activated receptor delta)
- PRR7 (proline rich 7, synaptic)
- SCP2 (sterol carrier protein 2)
- FABP4 (fatty acid binding protein 4)
- UCP1 (uncoupling protein 1)
- OXER1 (oxoeicosanoid receptor 1)
- FABP2 (fatty acid binding protein 2)
- FABP9 (fatty acid binding protein 9)
- FABP3 (fatty acid binding protein 3)
